Organism: Mus musculus
Source: MSigDB 2026.2.Mm, GO biological process

Members (6):
Rfk Gnai2 Cyba Park7 Gnai3 Il13

Set: GOBP_POSITIVE_REGULATION_OF_NAD_P_H_OXIDASE_ACTIVITY
positive regulation of NAD(P)H oxidase activity
Exact source: GO:0033864
